Set: NCIH2110
Species: Homo sapiens
Database: Harmonizome dataset CCLE Cell Line Gene Mutation Profiles
Description: disease: non-small cell lung cancer (lung primary) (Cell Line Ontology, CLO_0008054)
Set type: cell line
Association: gene-cell line associations by mutation of gene in cell line
Measurement: gene mutation by hybrid capture sequencing

Genes (224):
ABCC3, ABL1, ABL2, ACACA, ADAM17, ADAM28, ADCK1, ADGRB1, ADGRB3, AKAP12, AKAP4, AKAP9, ALPK2, ANKK1, APBB1IP, ARHGEF10, ARHGEF7, ARID1A, ATM, ATP11A, BCR, BIK, BIRC3, BMP2K, CACNB2,
CAMK1D, CAMK1G, CAMK2B, CAMK2D, CARD10, CARD11, CD160, CD40LG, CDC42BPA, CDK11A, CDK20, CDK5, CEP43, CHD1, CLK2, CLTCL1, CNTN5, CNTN6, COL18A1, COQ8A, CSMD3, CSPP1, CTNNA2, CUBN, DAXX,
DNAH8, DNMT1, DST, EDN1, EIF2AK3, EIF4A1, EIF4A2, EML4, EPHA3, EPHA4, EPHA5, EPHA6, EPHB6, ERBB2, ERBB3, FANCC, FBN2, FBXW7, FGFR3, FGFR4, FGR, FLI1, FLNC, FMN2, GCK,
GH1, GLI1, GPC3, GPR183, GRIA3, GRK2, GUCY2D, GUCY2F, HDAC6, HERC2, HMGA2, HSF1, ID1, IL1R2, ILK, IRS1, ITGA7, ITGB1, ITGB4, ITK, ITPR2, KAT6B, KCTD14, KIAA1549, KLK7,
LAMA1, LATS1, LETM2, LRP1B, LRRC7, LRRK2, LTBP3, MAML3, MAP2K5, MAP3K1, MAP3K14, MAP3K2, MAP4K3, MAPKBP1, MARK2, MIEN1, MLLT6, MSH3, MSH6, MUTYH, MYCL, MYH1, MYLK, MYO3A, MYO3B,
NCAM1, NCOA1, NCOA4, NEK3, NFKB1, NIM1K, NIPBL, NLRP3, NOS2, NOS3, NOTCH4, NPAP1, NPAT, NR1H2, NTRK3, NUMA1, NUP210, OBSCN, OLFM4, PAK3, PAX3, PAX5, PCDH15, PCSK7, PDGFRA,
PEAK1, PER1, PEX5L, PIK3C2G, PIK3CG, PIK3R4, PKHD1, PRAG1, PRAME, PREX2, PRKACG, PRKCG, PRKCZ, PRKD1, PRKD2, PRKDC, PTPRC, PTPRD, PTPRT, RALA, RALBP1, RAPGEF2, RASGRF1, RB1, RECQL4,
RGS22, RIMS2, ROBO1, ROBO2, RPS6KC1, RPS6KL1, RUNX1T1, SACS, SCD5, SCRIB, SDHC, SEPTIN3, SHC1, SMG1, SNX19, SORL1, SOS1, SPEG, SPTAN1, SRPK2, STK31, TEK, TERT, TET1, TLK2,
TLN1, TLR4, TNFRSF10B, TNFRSF18, TNFRSF8, TNRC6B, TP53, TRIM24, TRIM37, TRIO, TRPM7, TRPM8, TSSK3, TTBK1, TTN, UBR5, UNC13C, UNC79, URB2, USP6, VEGFC, VPS13B, WLS, ZNF423
